TCELL PIREP CALCIUMDEFPTUP4X FESKE FIG4
Homo sapiens, SignatureDB (Staudt laboratory)

Genes (28):
ATM, BMF, CXCR4, EML4, EEIG1, IL16, IL9R, IRF1, ITGAL, ITGB2, ATOSA, LCK, LOC284561, N4BP3, NKTR, PPP3CA, RGS1, SELE, SIT1, SNAP25, SQOR, STAT1, STK38, SYTL2, TMC8, TRERF1, TXNRD1, ZFP36L2
